Organism: Mus musculus
Source: Mouse Genome Informatics, Mammalian Phenotype annotations of single-gene genotypes

Genes whose perturbation gives this phenotype (7):
- Fgfrl1 (fibroblast growth factor receptor-like 1): Fgfrl1<tm1.1Ptew>/Fgfrl1<tm1.1Ptew> PMID:19383940
- Idua (iduronidase, alpha-L): Idua<tm1Efn>/Idua<tm1Efn> PMID:15111796
- Fgfr3 (fibroblast growth factor receptor 3): Fgfr3<tm2Wei>/Fgfr3<+> PMID:10200283; Fgfr3<tm1.1Aomw>/Fgfr3<+> PMID:19086028; Fgfr3<tm1Llm>/Fgfr3<+> PMID:19073250; 1 more
- Ank (progressive ankylosis): Ank<tm1.1Ejr>/Ank<tm1.1Ejr> PMID:19257826
- Ltbp3 (latent transforming growth factor beta binding protein 3): Ltbp3<tm1Bdvc>/Ltbp3<tm1Bdvc> PMID:11790802
- Tbx15 (T-box 15): Tbx15<tm1Akis>/Tbx15<tm1Akis> PMID:15652702
- Foxc1 (forkhead box C1): Foxc1<ch>/Foxc1<+> PMID:5500588

Further genes annotated to more specific terms (1):
- Pth1r (parathyroid hormone 1 receptor)

Phenotype: abnormal foramen magnum morphology
any structural anomaly of the large orifice in the occipital bone through which the spinal cord passes to the cranial cavity and becomes continuous with the medulla oblongata
Identifier: MP:0010941
Parent terms: is a abnormal occipital bone morphology; is a abnormal posterior cranial fossa morphology; is a abnormal cranial foramen morphology
Child terms with annotated genes: foramen magnum stenosis (3)
